# BL8312 (PAWR)

Organism: Homo sapiens
Source: Harmonizome dataset NURSA Protein Complexes
Set type: protein complex
Association: protein-protein complex associations by identification of protein in complex recovered using IP-MS
Measurement: protein complex by immuno-precipitation followed by mass spectrometry

Genes (76):
- ACTG2 (actin gamma 2, smooth muscle)
- AGBL3 (AGBL carboxypeptidase 3)
- AKAP6 (A-kinase anchoring protein 6)
- C4B (complement C4B (Chido/Rodgers blood group))
- CDC5L (cell division cycle 5 like)
- DCD (dermcidin)
- DDX17 (DEAD-box helicase 17)
- DDX41 (DEAD-box helicase 41)
- DDX5 (DEAD-box helicase 5)
- DHX9 (DExH-box helicase 9)
- DNAH2 (dynein axonemal heavy chain 2)
- DSG1 (desmoglein 1)
- EEF1A1 (eukaryotic translation elongation factor 1 alpha 1)
- EEF1A2 (eukaryotic translation elongation factor 1 alpha 2)
- EEF1G (eukaryotic translation elongation factor 1 gamma)
- EPS15L1 (epidermal growth factor receptor pathway substrate 15 like 1)
- EXOSC10 (exosome component 10)
- EXOSC2 (exosome component 2)
- EXOSC9 (exosome component 9)
- FLNA (filamin A)
- GAPDH (glyceraldehyde-3-phosphate dehydrogenase)
- HARS1 (histidyl-tRNA synthetase 1)
- HK1 (hexokinase 1)
- HNRNPU (heterogeneous nuclear ribonucleoprotein U)
- HSP90AB1 (heat shock protein 90 alpha family class B member 1)
- HSPA1B (heat shock protein family A (Hsp70) member 1B)
- HSPA1L (heat shock protein family A (Hsp70) member 1 like)
- HSPA2 (heat shock protein family A (Hsp70) member 2)
- HSPA5 (heat shock protein family A (Hsp70) member 5)
- HSPA6 (heat shock protein family A (Hsp70) member 6)
- HSPA8 (heat shock protein family A (Hsp70) member 8)
- IARS1 (isoleucyl-tRNA synthetase 1)
- LIMS2 (LIM zinc finger domain containing 2)
- LMNA (lamin A/C)
- MAD1L1 (mitotic arrest deficient 1 like 1)
- MYH14 (myosin heavy chain 14)
- MYH9 (myosin heavy chain 9)
- NAT10 (N-acetyltransferase 10)
- NOLC1 (nucleolar and coiled-body phosphoprotein 1)
- NONO (non-POU domain containing octamer binding)
- NPM1 (nucleophosmin 1)
- NT5C3B (5'-nucleotidase, cytosolic IIIB)
- NUCLEOLIN (nucleolin multifunctional protein)
- NUMA1 (nuclear mitotic apparatus protein 1)
- PAWR (pro-apoptotic WT1 regulator)
- PCDH15 (protocadherin related 15)
- PDE10A (phosphodiesterase 10A)
- PGAM5 (PGAM family member 5, mitochondrial serine/threonine protein phosphatase)
- PKD1L1 (polycystin 1 like 1, transient receptor potential channel interacting)
- POLDIP3 (DNA polymerase delta interacting protein 3)
- PRAMEF1 (PRAME family member 1)
- PTBP2 (polypyrimidine tract binding protein 2)
- RBBP7 (RB binding protein 7, chromatin remodeling factor)
- RFC5 (replication factor C subunit 5)
- RPL13 (ribosomal protein L13)
- RPL7 (ribosomal protein L7)
- RPL8 (ribosomal protein L8)
- RPLP0 (ribosomal protein lateral stalk subunit P0)
- SF3A1 (splicing factor 3a subunit 1)
- SF3B3 (splicing factor 3b subunit 3)
- TOP2A (DNA topoisomerase II alpha)
- TOP2B (DNA topoisomerase II beta)
- TRIM21 (tripartite motif containing 21)
- TRIM28 (tripartite motif containing 28)
- TRIM39 (tripartite motif containing 39)
- TUBA3E (tubulin alpha 3e)
- TUBB (tubulin beta class I)
- TUBB2A (tubulin beta 2A class IIa)
- TUBB4B (tubulin beta 4B class IVb)
- TUBB6 (tubulin beta 6 class V)
- UBA52 (ubiquitin A-52 residue ribosomal protein fusion product 1)
- UBQLN1 (ubiquilin 1)
- VWF (von Willebrand factor)
- XXYLT1 (xyloside xylosyltransferase 1)
- ZC3HAV1 (zinc finger CCCH-type containing, antiviral 1)
- ZER1 (zyg-11 related cell cycle regulator)
